Organism: Mus musculus
Source: Enrichr library JASPAR PWM Mouse 2025
Set type: genes with a predicted binding motif of a transcription factor near the promoter
Resource: https://jaspar.elixir.no/

Genes (2500):
Trappc14, Ss18l2, Clec10a, Qtrt2, Redic1, Vars2, Ethe1, Cebpzos, Epg5, Heatr1, Trim26, Gapdhs, Rnf7, Krt79, Fmo5, Kifap3, Phc2, Xpr1, Sort1, Cnga3, ZNF648, Rps16, Grik3, Senp2, P4ha2,
Fxyd2, Aspdh, Ndufab1, Rtl8c, Nmral1, Spta1, Hydin, Panx2, Srfbp1, Hes7, Tex101, Mfsd12, Glb1l, Armc10, Vsig10l, Chp2, Gja8, Ccer1, Fam186a, TAS2R14, LOC112694756, Hsd3b1, Vps37b, Adh7, OR2A4,
Ahrr, Or2at4, Xkr6, Poc1a, Sytl2, Tas2r139, Strip2, Tomm22, Agbl4, Lrrc59, Plekhh2, Eid3, Muc20, Amz2, Rab7b, Pla2g2d, Galnt18, Jcad, Slc17a2, Dppa4, Fmnl3, Sycp1, Plxnb2, Cpne6, Ing3,
Dcun1d4, Pkd1l2, Myorg, C2cd2, Med11, Abhd17b, Dnmt3a, Celf6, ZNF747, Unc13d, VN1R5, Septin7, Alcam, Hoxd9, Cers2, Or56a4, Psmb11, Sbds, Epb41l5, Cpxm2, Eid1, Insig2, Patj, Dnaaf6, Slc44a3,
Ly6g6f, Dyrk4, Trim43b, Nrcam, Flrt3, Mims1, Hoxb7, Bpifc, Rd3l, Mrpl16, Tspo, CYP4F8, Il20, Gtf2h4, Zfp608, ZG16B, Jtb, CYP4F22, Hykk, Mief2, Osgin1, Smco2, Gpr101, Marchf10, Slc31a1,
Tpte, Lrguk, Wdr45, Cdkl2, Galt, Nrdc, Or6c6, Ubap2, Tmem174, Acad10, Dock1, Brat1, Stk38l, Dydc1, Or4d1, L1td1, OR2T7, Adcy8, Plekhh3, Ildr1, OR7G1, Tlr9, Tmem63b, Pam16, Inpp4a,
Nrip2, Ankrd34b, Dennd1b, Galp, Wls, Syt12, Polr1e, Kank3, ZNF475, Tsga10ip, Renbp, Vwa3a, Brip1, Uprt, Mamdc4, Mrps30, Aox1, Prrx2, Gata1, Tpgs1, Entpd7, Fam177a, OR10AG1, H2al3, Dnajc13,
Bex2, Slc25a37, Zdhhc9, Ankrd46, Myt1, Pmch, Prr12, Cd69, Nkg7, Cilp2, OR14C36, Teddm1a, Hsd17b7, Dpm3, Dnase2b, Mdn1, Bpifb1, Spmip10, Gsdma, Cspg5, Emp3, Gpr142, Slc4a1, Itgbl1, Adgrg4,
Rragb, Glipr1, Ppbp, Crot, Ppif, Corin, Dhh, Ncf4, Atg14, Cwf19l1, Miga2, Jchain, Cd160, Tmprss15, Brms1l, Il25, Naa60, ZNF34, Hpse, Tpd52l2, Asic1, Bcdin3d, Apol6, Nudt19, Arhgef10l,
Rgsl1, Adarb2, Fbxw20, Rbm43, Pdpn, Cd300c, Zfp575, Catsper4, Map7d2, Ppp1r3g, Ncoa3, Zfp775, Arhgef10, Rdm1, Pcp4, Urb1, Cnpy4, Gstp1, Ubald2, Cd28, Ric8b, Timp4, Tnk1, Adgre1, Them5,
Mx1, Usp3, Aif1, Gimap5, Inha, Adad1, Slc6a20b, L3hypdh, Tbc1d2, Adipoq, Pgap1, Pus3, Zup1, Cd300lf, Nlrp10, Parpbp, Rraga, Atp1a4, Extl1, Tmem35a, Hrnr, Prmt2, Ndufv3, Cxxc4, Igsf9,
Ccn2, Cct2, Tmed4, Iffo2, SLC5A4, Slc17a3, OR8G5, Hmgb2, Slc5a12, Lrrc74a, Mfap3l, Cfap95, Sfmbt2, Kcnmb3, Shoc1, Nphs2, Folr2, Tg, Phlda3, Apoo, Cys1, Nudt7, Selenot, Hip1r, Bud13,
Adora2a, Cd2ap, Slc39a11, Otop3, Snx27, Ube2a, F3, Rnf26, Msl2, Nlrp3, Plxnb1, Ednrb, Ifnl2, Bcl9l, Mtmr2, Kif18a, Ropn1l, ZNF850, Pmpcb, Or5as1, Cnga4, Arhgap30, Tulp4, Gpihbp1, Myo1e, Nmi,
Hdhd5, Hcls1, Mtln, Eif4g3, Myo1a, Dtnbp1, Gpr35, Dsg1a, Dnah5, Cass4, Ogfr, Or11h7, Calb1, Adgrl4, Mamld1, Tex19.1, Shbg, Pmel, Or10ad1, OR5T3, Zdhhc15, Macroh2a1, Whamm, Usp24, Cysltr1,
Ctnna2, Higd2a, Kics2, Prss33, Nfyc, Slc39a1, Usp28, Hnrnpd, Tcf7l2, Otop1, TAS2R40, Abhd11, Tnp2, Tank, Serpinc1, KRTAP4-12, Zxdc, Mageb2, Psmd5, Zfp148, Fat2, Nprl2, Dytn, Gchfr, Or5d18,
Prm2, Inhca, Dnajb4, SFTPA2, Nefl, OR5P2, Pcdhgc4, Tm7sf3, Poli, Fras1, Gpr26, Prss35, Fbxo34, Coch, OR4C46, Tmem82, BUB1B-PAK6, Hacd4, Micu2, TAAR8, OR5W2, Grk6, Colec12, Arb2a, Chrna9,
Tex54, Atp6v1a, Iqck, H4C15, Thbd, Oas1b, Agxt, Pmfbp1, Abcc12, Slc12a4, Senp1, Mllt11, Wdr59, Kcnk2, Champ1, Thrsp, Slc2a9, Itih1, Prdx1, Llgl1, Srsf11, Eif4a3, Elfn1, Ogdh, Or3a1,
Fancg, Cwc22, Sptlc1, Prrg2, Ccdc127, Ceacam20, Kcnu1, Rabgef1, Pdpr, Fam120c, Marchf5, Rasgrf1, ZNF845, Aoah, Poc1b, Myl7, Gpd2, Mterf1a, Mtnr1b, Hmgxb4, OR2A1, Tacc3, Crnn, Adh5, Gabre,
Tmem80, Elmod3, Pwwp3b, Otud5, Zfp462, Cep112, Itm2c, Suclg1, Rfx6, Aqp7, Ormdl2, Dusp19, Pla2g4a, Tm6sf1, Cox7a2, Llgl2, Pcdhb5, Stx11, Stac2, FAM236B, Sox10, Parvg, CES3, Tfrc, Magea10,
Sstr5, Fam169a, Ugt3a2, Pcdh10, Dcaf6, Ppfia2, Col6a1, Sgk3, Cds2, Il20rb, Slc37a1, Zfp770, Rps6ka5, Tektip1, Nfilz, Gad1, Qtgal, Mbnl1, Slc35b3, Efna1, Ppm1m, Cplx2, Zfp865, Izumo4, Spata1,
Gzmk, Msantd3, Zswim4, Sgcg, Dph1, Has3, Ptk2b, OR7C2, DEFB132, Eid2b, Odf1, Rcbtb2, Foxi2, Acot1, Tmem86a, Trat1, Fgf17, Pura, Rasgrp3, Tmem116, Etv2, Clxn, Hmmr, Prlh, Gpn2,
Dmgdh, Prss2, Irf7, Dpep2, Dnah10, Kpna2, Fut1, Mgat5b, Cdca7l, Ly6l, B3gnt7, Trmu, Sntg2, Smad2, Dpcd, Pkp1, Dusp14, Cylc2, Tfap2c, Kifc1, Rad51, As3mt, CCL21, Myog, FTL,
Srpk2, Zfp800, Slc51b, Pik3cb, Obp2b, ZNF853, Msn, Shank1, Npnt, Nell2, Ap2b1, Dydc2, Riiad1, Reln, Mrpl23, DEFB130B, Itgal, H2ab2, Opn1sw, Cnot7, Gbp4, Kctd9, Cdk16, Lbx2, Ndufa9,
Tacr3, Nipal4, Rgs5, Xpo7, Tead2, Or8k3, Pcdha3, SRRM5, Sting1, Vit, Il17b, Wdr86, Slc9a7, Ubqln3, C1d, Csta1, Gpr156, Rnf44, KHDC1L, Rev1, Ffar2, Nop16, Bmf, Zdhhc11, Srgap2,
Sfi1, Wdr55, Ifit1bl2, Fasn, Rbms2, Trrap, Kcnmb1, Dcaf13, KRT6C, Tmem225, Spata45, Adam20, Chl1, Map4k2, Il11ra1, Cimip6, Npy5r, Sorbs3, Spata13, Noxa1, Ift54, Ubl4a, Marf1, Tktl1, Cxcl3,
Amer2, Plekhg5, Nfe2, Bpifa1, Impdh1, Tekt2, Ngly1, Eno1, Cep170b, Shisa3, Ell2, Cxcl13, Ltb, Ublcp1, Pex11b, Hook2, Ddx27, Leprot, Dnaaf3, Abi2, Cacng1, Larp7, Pudp, Klk12, Pphln1,
Eno3, Fam110d, Drc4, Crb3, SLC22A9, Xrcc1, Cnot6l, Usp49, Hoga1, Cd200r1, Mgst1, Herc6, Icam2, Mrpl10, Fam170b, Emc6, Slc19a1, Ppp1r26, Fam240b, NOMO3, Eif4e1b, Tmem238l, Stard5, Klf15, Mettl15,
Tpi1, Or2l13, Cracd, Tmed8, Fam111a, Stat1, Ppef1, Retreg2, Deup1, Lmntd1, TCL1B, Litaf, Or52e2, Plxna3, Fbxo22, Zfp639, Nppb, Stmn4, Deptor, Irag1, Armc5, Oaz2, Tfr2, Tas2r138, Ifngr2,
Apcdd1, Scamp3, Nab2, Pcdhgb6, Phkb, Shc1, Loxhd1, Rcan1, Clec4a2, Nfam1, Gpnmb, Nhlh2, KIF4A, OR10H2, Cpa4, Fgf23, Dclk3, Plekhg4, OR5K4, Supt7l, Pkp3, Calhm3, Sertad3, Plekhg1, Itih3,
Stk16, Spice1, Pde6d, Scfd1, Ppip5k2, Izumo2, Pard3b, SCGB2A1, Slamf7, OR5B2, Wdr24, Krt7, Zmat2, Gen1, Elapor1, Il1rapl2, KRTAP4-3, Rtel1, Slc4a7, Cimip1, Sec24a, Cyb561a3, Nts, Scarb1, Glipr2,
Ovgp1, Uba3, Patl1, Myom3, Trim25, Msantd5, Sox18, Sgf29, Ibsp, Meltf, Sult2a1, Cep126, Erbb3, Or5b3, TNFRSF10D, Pdlim2, Helb, Nkx1-2, Cog6, Calcb, Tmem145, Ifna7, Vpreb1a, Ebf2, Dkk4,
Itga10, Tnks, Msi1, Aak1, Zbtb49, Or5k3, Cldn25, Phox2b, Slc4a10, Il17c, SLCO1A2, Cog8, Smug1, Or5b12, Hs3st3a1, Mrps7, Trp73, Ankrd37, Arhgap45, Atp4a, Trank1, Tnxb, Tcea1, Kcnh8, Gprasp3,
Tmem92, Spz1, Osmr, Hdac7, Slit3, Ccng2, Dqx1, Myrfl, Nmt1, Sp7, Traf3ip2, G2e3, Spink13, Tmem214, Siral2, Itga11, Oas3, Stpg3, Hspa5, Slc25a53, Atxn2, Nrp2, Ripor2, Dkk2, Spint4,
Desi2, Mrpl34, Gatc, SERPINB3, Tmem63c, OR2AK2, Rbm4, Rad51c, Meox2, Saxo1, Cntln, Otulin, Dusp13a, Egflam, Dnajc5g, Arid5b, Ciroz, Rnmt, Ptk6, Izumo1r, Gart, Tex55, Xcl1, Acox2, Cacna2d4,
Ywhaz, Pfkfb1, Slc4a9, Mrpl30, Ankrd44, Capn8, Cd59a, Papln, Igfbp2, Mobp, Spint1, Rab24, Exoc4, Hectd3, Cacna1c, Noxo1, Deaf1, Idh1, FCGR2C, Tbx15, Phf11, Drc12, Xiap, Or8d2, Fgf8,
Gpsm3, Tsga13, Cst8, Cpb1, Src, Smurf2, Gbp6, Cdk5rap3, Camkk2, Arhgap36, Uros, Cygb, Isg15, Ctns, Rp1l1, Ccar2, Zcrb1, Alk, Kbtbd6, Fmo4, Stard10, Adamts17, Cdk2ap1, Sox2, Aldh8a1,
Dnajc16, Gimd1, Il20ra, Tti1, Prdm2, Pigo, Serpinb9, Sct, ZNF395, Hoxa3, Cr2, Slc17a9, Ldlrad3, Arl9, Gna14, Taf1b, Grik1, Ntn1, OR5BS1, Ttc28, Melk, Exosc9, Pla2g10, Vnn1, Efcab3,
Cfap276, Vps28, Zdhhc6, Pla2g4e, Asic2, Wsb1, Trmt61a, Jarid2, Dctn1, Ttyh1, Slc45a2, Lgals1, Npm2, Krtap29-1, Capn5, Plaat1, Smim39, Erbb2, Calcrl, Ufm1, Nubp2, Sirt2, Lrrcc1, Fshb, Klhdc8a,
Ercc5, OR2T5, Smim29, Atat1, Slc38a10, Cldn7, Bub1b, Cd200, Trip10, Trim21, Mrps26, Prkar2a, Fchsd1, E2f2, Smim43, Ppy, Snrnp70, Or56a3, Polg2, Lrrc55, Cemip2, Cnrip1, Tnfrsf11a, Tut4, Rnase1,
S100g, Glyat, Or4c15, Rnf213, Klrg1, Klrd1, Ecm1, Herc2, Asap2, Alkbh5, Cadm2, Slc35f2, Apobr, Bcl11b, Csmd3, Vwa5a, Inpp5d, Cdc20b, Timp3, Cdh17, Gprc5d, Ndufa3, Ctnna3, SERPINB1, KRTAP13-3,
Cimap3, Tceal6, Fam187b, Tac4, Tmem275, Swap70, Mrpl13, Pycr1, Pln, Gtse1, Ripk2, Trappc3l, Abhd16b, Sox15, Grb10, Armcx1, Naa50, Spon2, Cobll1, Adprm, Rnase13, Gcn1, Or56b1, Pnpt1, Syt15,
Dpysl4, Armc3, Or4b1, Parg, Gdf3, Blm, Mob3a, Prxl2a, Pgrmc2, B4galnt3, Kdelr2, Cdh8, Tnfrsf14, Polr3h, Ifit3, Fgf13, Dync1i1, Get3, H2bc18, Pim3, Gpr20, Fundc2, Slc22a5, Rasgef1b, Cyp4b1,
Atp13a4, Slc25a17, Ackr2, Hemgn, Nfkb2, Ang, MS4A6A, Prdm14, Satb2, Plscr1, Draxin, Zpbp2, Fam50a, Or4f17, Cacng6, Stx12, Pigc, Id2, Dlc1, Enthd1, Vapa, Pla2g2a, Bmp2, Btn1a1, Tmem151b,
Coasy, Grxcr1, Mitd1, Mxd3, SPATA31F1, LILRB5, Lctl, Serinc2, Rab27a, Stat5a, Or9i1, Tfap2a, CT45A10, Adam22, Osr2, Rab3il1, Spem2, Fgd1, Tmem144, Rhot1, Gnb1, Tcta, Slc28a2, Odf2, Aig1,
Mcoln1, Rassf3, UGT1A3, Ikzf4, Tac2, Rcan2, Taf2, Lcmt1, Tsen54, Mcrs1, Capn10, Icam1, Man1b1, Prl, Il18bp, Osbpl7, Nup35, OR56B4, Zdhhc12, Mxd4, Samd4b, Sgip1, Senp7, Nudt15, H2bc4,
OR7G2, Kdm4d, CYP4F12, Zbtb4, Snrpd2, OR14A2, Or51b6, Fsip2, Cwc27, Slc5a9, Ncdn, Dsg3, FKBP1C, Napg, Lyrm1, Hadha, Riox2, Zfp579, Gng5, Nobox, Adam28, Cftr, Mfap1a, Bpi, Hnf4g,
Ncan, Cnih2, Potefam1, Polr3k, REG1A, Bnipl, ZNF429, Nip7, RBMY1D, Ccdc22, Sco1, Htr1a, Cdh24, Sptbn5, Plcxd1, Cpped1, Mrtfb, Clcn3, Cfap65, Mettl3, Wdr74, Nt5c3b, Serac1, Acod1, Rigi,
Ggact, Gja1, Pabpn1l, Popdc3, Rab33a, St6galnac1, Kcnv1, Slc45a4, Clec4d, Lpar5, Mrps5, Iws1, Gga3, Or4e2, Cyb5r2, Lzts2, Ccdc152, Drd4, Gpat4, Rhebl1, Alyref, Anp32e, Hexd, Zfyve28, Zfp827,
Cpne3, Ptger3, Fgf4, Mrps9, Pgap3, Ly6d, Sprr4, Ei24, Nanog, OR2AJ1, Klrc1, Mtmr12, Fstl5, Lamb3, Ctf1, Cbll1, Rgs21, Grhl3, DEFB128, Rps6ka4, Bche, Asah1, Hsd17b14, OR8K5, Yju2b,
Lta4h, Gbp5, Diras1, Fbxl15, Coq8b, Med12l, Cdh15, Spaca3, Chrna6, Tmod4, Ptpn20, Spag6, Romo1, Sirpb1a, Mansc4, Rpn2, Or2h1, Sys1, Rnaseh1, SSX4B, Mtrf1, Rnf39, Neurl3, Wdr72, Myh6,
Mmachc, Kif21b, HSFY1, ZNF780A, Best1, Trappc2l, Wtap, Bbs4, Cyp1b1, Barhl2, Myh1, NPY4R2, Slc25a13, Cul9, Etnppl, Nanos2, Aldh1a1, Hells, Madcam1, P4ha1, Krt10, Pwwp3a, Pcdhga5, Proc, Reep2,
Nufip2, Fam110a, Acmsd, Haao, OR5H15, Or8a1, Klhl10, Zbtb12, Pgm2, Ogfod3, Ppa1, Tmem106a, Shkbp1, Ccl11, Cchcr1, Lhfpl3, Dcdc2c, Tspan17, Krtcap2, Ccl7, Tmt1a, Pecam1, Onecut2, Klk1, Naalad2,
Chdh, Or2t6, Rhcg, Rab39a, Pgc, Ide, Rexo2, Tox3, Aldh3b2, Sycp3, Rad51ap2, Plagl2, Tex14, Dgka, Vgll1, Fam240a, Or8d1, Aplp1, Pxmp4, ZNF582, Dnmt3b, Sft2d1, Cks1b, Pcsk4, Rdh16,
Tcf23, Tmem259, Tmem161b, Retsat, Lman1, Ccm2, Or6y1, Fbxo15, Mical3, FAM9B, Pafah2, Tmem72, Tgds, Pdzd2, Emx2, Tex50, Cidea, Il2rg, Garin2, Fam81b, Snx11, Rnf185, Mob3b, Amotl2, Chga,
Myadml2, Golga7, Uck2, Duoxa2, Bricd5, Crispld2, Six5, Soat2, Bpifb2, Prss57, Sec22c, Psmb6, Serbp1, Vwa2, Lrrc47, Parva, Rps6ka2, Pfkl, Gast, Nxf2, Fermt3, Cbln3, Rep15, Pde12, Spata9,
Fdft1, Or2ag2, Klhl4, Hspb2, Krtap26-1, Ociad1, FMC1-LUC7L2, Mpg, Zp2, Dcst1, Epha7, Or52b6, Taf4b, Adam29, Nelfcd, Acoxl, Niban1, Tspan11, Fastkd2, Aplnr, Sh2d5, Gcfc2, Nono, Dpysl5, ERVFRD-1,
Fam193a, Upk3bl, Pcbp4, ARMCX5-GPRASP2, Sparcl1, Unc93a, Mmp13, OR4C16, Zfp740, Idi2, Cops8, Gpm6a, Erbb4, Map7d3, Ypel3, Cxxc1, Ak2, Cep63, Wdr83, Sycn, Slc25a12, Etfb, Krtap5-2, Nphp4, Slc38a1,
F12, Pcdha4, Rprd1b, Lrrc4, Lrrc69, Spata31h1, Sh2b2, Cenpf, Plcg1, Serpina6, Pate3, Drd5, Slc35a2, Tmem129, Plppr3, Iho1, Morc1, Itgb3, Pakap, Sec22b, Cldnd2, OR5A2, Fam133b, Ppp1r16a, Esf1,
Samd15, Ap2s1, Klhdc8b, Sdhaf2, KRTAP13-2, Mta2, Mcemp1, Pnoc, Map1s, Cort, Rbfa, Plppr2, Bmp15, Lmbr1, Prr19, Reg4, Sh3rf1, Dlk1, Dtd1, Slc35b4, Adra2c, Or10j5, Tmem170, Vps4b, Slc24a4,
Prr5, Percc1, Nit1, Or4l1, Arhgap8, Aasdhppt, Lefty1, Mrc2, Ccn4, Tlcd4, Ranbp3l, Pcdha11, Sumf2, Nudcd3, Klc3, Mycn, Gsdmd, Ssh3, Gdi1, SLFN12L, Rbm8a, Ociad2, DEFB124, Dhrs7, Mmab,
Pdia4, Hagh, Kcnrg, Atp6v0d1, Mkx, ZNF892, Ppp2ca, ZNF35, Nde1, Psma1, Clip3, Tango6, Apba2, Mageb5, Lzts1, Cav3, Ccdc191, Fndc11, Enkd1, Tab1, Ifnk, Jade3, Kcnd1, Det1, Vdac2,
Lonp1, Capsl, Tnfrsf13b, Prox1, OR10G2, CES2, ALPP, Plp1, ATP5MGL, SPIN2B, Pcdhga4, Nostrin, Ca6, Gkn2, Tmx2, Spmip9, Rhoa, Dhx58, Lsm3, Ficd, Serpini1, Zbed3, Acsf3, CYP4F2, Tfap2d,
Nid1, Il2ra, Ttc9c, OR4X2, Mapre1, Slc6a1, Pax4, Mymx, Zfp692, Spop, Prss12, Taf6, Creb5, Cnga1, Synrg, CLDN34, Sh3tc1, Il12a, Odr4, Mpeg1, E2f5, OR5F1, Cfap61, Rbm17, Cyp11a1,
Syce3, Aqr, Stxbp2, Tmem9, Gpcpd1, Alx4, Lyzl6, G6pc3, Unc45b, Mrpl1, Selenow, Ppp2r3c, Trim46, Swsap1, Tnfrsf11b, Smim17, Ptges2, Rgs6, Mapre3, Tmem109, Fancd2os, Med24, Acr, Gpr17, Glmn,
Kdm5d, Krt33a, Ldhd, ZNF282, Sdc1, Srl, Knop1, Ldb3, Gabrp, Tnnt3, Pja1, Sec14l5, Or2a14, Hrh2, Tmem125, Lgr4, Nuak1, Mmp3, Fto, Hs3st5, Zfp318, Nrbp1, Ntn4, Dlg5, Scd1,
Tpo, Ifrd1, Atg12, Ech1, Rbp3, Eras, Or51l1, Rplp2, Gphr, Tyrp1, Pcdhb12, Nmur2, Six6, Mxi1, Spink2, Idh3b, Spsb3, Mpz, SERPINA1, Pik3ap1, Slc9a4, Hesx1, Cdc5l, Mgp, Oxsm,
Ebf4, Cbln2, Snrpa, Srsf4, Sult2b1, Or52b4, Inava, Clec2d, Dnajc15, OR5T2, Crlf1, Fam114a1, Ccr2, Gdnf, Ccdc8, Fam171b, Spam1, Hpn, Fam98a, Washc3, Cimip2c, C2cd4d, Nisch, Wasf3, Tbc1d8b,
Lrrc46, Rftn2, Barx2, Iah1, Spns3, Nrg4, Gpld1, Brk1, Trmo, Ccdc92b, Chia1, Smagp, Depdc1a, Hbq1a, Mtg2, Slc48a1, Traf6, Olig1, Rnf34, Prdm15, Ids, KIR2DL4, Ttll6, Medag, Ttc4,
Sh3gl3, PRAMEF7, Adcyap1, Slc6a2, Nup54, Flt4, Scel, SLC60A2, Kif5c, Or10g9, Zscan25, Csk, Tmem88, Mgam2-ps, Gnpnat1, Tas1r3, Spats2l, Trim68, Arpc1b, Tbc1d30, Aars1, Ppm1f, Abcb11, Zfp90, Gpr63,
OR7A17, Pcdhgb2, Scnn1a, Pigt, Srp14, CTAG1B, Mrpl47, Airim, Tax1bp3, Ptdss2, Esrp1, Mad2l2, Irf6, Sdsl, Trpc4, Uqcc4, Ccl27a, DYNLT2, Tmem39a, Vwa8, Pebp1, Mnat1, ZNF345, Pef1, Poll,
Cnfn, Gkn1, Gnrh1, Kif3a, Pbld1, Ermard, Cox6a2, Hrk, Ms4a14, TIMM23B, Xpc, Trpv3, Pygo1, Fabp7, Ctr9, Tstd1, Tcn2, Ttr, TCP10L, Zfp574, Per1, Zfp628, TAS2R10, Or10q1, Med12,
Pdlim3, Mesp2, Celf5, Pdp2, Dr1, Enox2, Tln2, Znhit1, Unc119, Perm1, Pofut1, Arhgap26, St7l, Actl10, Ubxn11, Mageb6-ps, Vps35l, Fbxo30, Cpz, Krt5, Fstl3, Adamts18, St6galnac2, Gpr83, Med15,
Rpgrip1l, Inhbc, Mmp2, Sftpc, Ehd2, ZNF7, Spcs3, Sdha, Fa2h, Hcn2, Ncr1, Dmac2, Cox19, Gp9, Gpd1, TAS2R4, Umodl1, Gtpbp3, Col14a1, Papolg, Aqp3, St18, Cacng3, Ltbp4, Or8b3,
Sppl2a, Hnf1a, Rab1b, Fndc10, Apold1, Gal3st3, Spns1, Plekhs1, H1f3, Il13ra1, Exosc7, Cst3, Tcf20, Slco4c1, SGO2, Megf11, Nppc, Serpinb7, DEFB131B, Tspan5, Arhgef15, Fer1l5, Cyb5r4, Copb2, Adam2,
Or52n4, Angptl8, Asb10, Brinp2, Or5d3, Lyar, Stk35, ZNF724, Iars1, HLA-DQB2, Wdr20, Wdfy4, Ppt1, Dlgap4, Ccdc73, Trpm5, Arhgef7, Nos1ap, Bpnt1, Msh4, Pzp2, Gcdh, Pfdn2, Klf16, Acsbg2,
Tnni3, Wfdc1, GRAPL, Chmp2a, Il1r2, Camta2, Fgf21, Kcnab3, Meis1, Aoc1, Wdr4, Itfg1, Kcnk16, Serpinb6a, Catsper3, Prdm13, Gnb3, Susd2, CLEC18C, S100a3, Abca7, Tigar, Gspt2, Glt8d2, Srpx2,
Crb2, Chst7, Polr2h, Pdzd9, Tmem35b, Aadacl4, Higd1c, Klrb1, Fbxl13, Cldn11, Trib1, Klf8, Grpel2, Atp5mc2, Irgc, Erich2, Ldlr, Maea, Phf20l1, Dcun1d1, Rab6b, Dnajb13, Vta1, Ano10, Phf20,
Atp12a, Arhgap12, Rimbp2, Pbx4, Vwa5b2, Tchh, Fam151b, Cryab, Prr15l, Or5al1, Plpp7, Adi1, Foxg1, Perp, Rasal1, Or2d2, Clec4n, Spo11, Glb1l3, Mrps18a, Aurkc, Treml2, Pik3c2b, Rhobtb1, Aff3,
HLA-DRA, TAS2R60, Nlrp1a, Pcdhga8, Smc6, St3gal5, Tgm5, Ovca2, Pla2g4f, Pikfyve, Actmap, Rnf126, Ccdc136, Psma7, Clybl, Trpa1, Sema4f, Tmbim6, Jkamp, Erg28, Gps2, Plce1, Mpc1l, LY6S, Ccdc90b,
Cyp4x1, Mboat4, Crtc1, Six3, Pla2g12b, Maff, Polr2k, Lrmda, Spem3, Cdk12, Cabyr, Pkia, Lax1, KRTAP5-11, PRR23B, Ptchd3, Banp, Luzp1, Fkbp15, Smim44, Gng10, Or2y1, Tmem230, Akap3, Psmd11,
H2ac4, Mboat2, Csf2rb, Fgf3, Tmem135, Ppp1r1a, Frmpd2, Akap9, Lrrc40, F7, Matcap1, Gpr4, Cacna1s, Rnf4, Dync1li1, Actg2, Agap2, Tincr, Or10g3, Kif13b, Gsg1l2, Cep295nl, Sectm1b, Scnn1b, Omd,
Sipa1, OR4A16, Psors1c2, Rcl1, Slc61a1, Cc2d1a, Sebox, BOD1L2, Smarcd3, Lgals12, Or4d5, Gtf2h5, Il33, Emc4, Telo2, Jmjd8, Apol7a, Tfec, Treml4, DEFB4B, Psca, Slco2b1, Angel1, Or52e5, Ablim3,
Dspp, Polr1d, Slc6a16, KRTAP10-11, Specc1l, Grap2, Fam241b, Prlr, Or8b4, Npepl1, Tbpl2, Elof1, Card14, Tfap2e, Foxd1, PPP1R2B, Tmcc3, Sox6, OR8G3, Cic, Pdcd1lg2, Gpr33, H2bc13, Defa6, Gzmb,
Ear3, Adora1, Dcst2, Gata3, Zfp341, Zc2hc1b, Mipep, Triqk, Samd3, Tslp, Kcnn3, Ak4, Hsd11b1, Ttc36, Mep1b, Slc6a12, Tespa1, Pom121l12, Or4e1, Col17a1, Adam7, Ppp1r8, Serpine1, Ccdc18, Cfap46,
Limd1, Erln, Hs3st1, Eif2b5, Gabrg3, Diaph1, Myh13, CYP3A5, Cyp4v3, Ccdc158, Kctd11, Gp1ba, Gstm1, C1qtnf12, Acot9, Rab3gap1, Arhgef12, St6galnac6, Nmd3, Bpifa3, Retnlb, Aff1, Elp5, Amz1, Fgfbp1,
Havcr1, Pcbd1, Fam53c, Ifi211, Susd1, Lrp12, Suds3, Zbtb43, Lrtm1, Entpd3, Gfy, Itga2, C1s1, OR7E24, Izumo1, HBA2, Mrpl45, Zbtb21, Calu, Klhl30, Cacna2d2, Zdhhc20, Map3k21, Zdhhc3, Cmbl,
Prr14, Snrpc, Prim2, Ccdc82, Kdm2b, S100a14, Tspan2, Paip2, C5ar1, H2ac1, Fech, Bcl2a1a, Ankdd1b, Krtap3-3, ZNF233, RNF113A, Adamts5, REG1B, Tspo2, Osbpl2, Ascl2, Clnk, Ctss, Cryba2, Kcnk13,
Drc7, Pstpip2, Pinlyp, Polr1h, Ruvbl2, Gjb2, Pcolce, Cyp24a1, Hspg2, Dtx4, Capn12, Sap30, Lama4, Myrip, Rnf225, Aldob, Nxn, Cnppd1, Caln1, Pemt, Nsmf, Slc28a1, Trim5, Zeb1, Mamstr,
Zfp14, Palm, Hormad2, Tmem164, Arhgap32, Or5ap2, Comt, Srbd1, Tpr, Spata24, Ttll8, Dcp1a, Sap18, S100a9, Slc2a8, Usp34, Pars2, Or4d10, Zfand2b, Pdpk1, Il22, Lsm10, Taf6l, Cenpe, Mrgprd,
Pde9a, Pick1, Rabif, Gsdmc, Ctrl, Sun3, Rangrf, Ccr5, Tfap4, Vgf, Spata17, Dus2, Tuba1b, Cldn4, Adrm1, Hdac2, Lmntd2, Tfcp2, Mrgprx1, Lhx9, Zfpm1, CMTM2, Copz2, Zbtb3, Ccser1,
Agtr2, Rbmx2, CLEC4C, Eps8, Asdurf, Chrna5, Cwc15, Or51f1, Nmnat3, Picalm, Nubpl, Cadps2, Enho, Lipk, Astl, MS4A4E, Smim34, Erc2, Jph3, Pms2, Nup37, Saxo3, Nck2, Tmem268, Nox4,
Rin2, Plac8l1, Gpt2, Celf3, Cramp1, Add2, Pcdhb4, Vmo1, Cdc42ep1, Or6b3, Bco2, Tinag, Prtg, Loxl4, Rnf13, Ctsg, Epb41l3, Or52n2, Bahd1, Stx1a, Ak1, Pgm5, Ppib, Antxrl, Pcdha9,
Naa30, Oscar, Cacul1, Chek2, Tfdp1, GGTLC1, Mael, Chmp6, Pkhd1l1, Trp53rkb, Or10a3, Fibin, D2hgdh, Cfap45, Eif1ax, Trdn, Pgbd1, Cdca2, SERPINA3, Arhgap17, Ccne2, Il24, Ubd, Aldh7a1, Trappc9,
Cysrt1, Srd5a3, Prr9, Atp6v1e2, Krtap4-1, Bcl7b, Exoc3l2, Sar1b, Nhlrc1, Cdk3, Ncs1, Zbtb7c, Kif17, Tmed5, Eif3j1, Fgf16, Klhl1, ADH1B, Ntmt1, Fpr2, Slc4a3, Sofu1, Ddi1, Ppp4r1, Ryr3,
Ago2, Npy2r, Ch25h, Sh3bgrl3, Depdc1b, Ift74, Pcdhb7, RSPH3, Adipor1, Fus, Zfp512, Hnrnph1, Vps25, Rbm12b1, Rps6ka1, Dnajb5, Crnkl1, Trim2, Nim1k, Ces1g, Cdr2l, Npb, Hadhb, Rcvrn, Ift70b,
Trpc3, Kntc1, Rtl3, Or1n1, Tmem89, Rapgef1, Srms, Ppp1r35, ZNF324B, St3gal2, Or52l1, PWWP4, Sbk1, Pkmyt1, Pax1, Or2w3, Itch, Ercc2, Cox4i2, Sack1g, Btbd16, Cd177, Myl6b, Grm4, Lrrc32,
Gpaa1, Foxj3, Exosc8, Prr33, Mrap, Vav1, Trpm1, Camk2a, Rbsn, Clcnka, Zkscan2, Slc22a7, Mogat2, Yif1a, Slc34a2, Dut, Zfp661, Grik5, Atp6v0b, Scaf1, Kiss1, Tmem239, Cdh19, Lif, St6gal1,
Alg6, Fut7, Clec16a, Or5an1, Lrfn2, Pnkd, Sp6, Cd163, Rab11a, Pofut4, Ms4a10, Sh2d1b1, Cpne7, ZNF45, Clk4, Accsl, Garin5b, Zc3h12d, Ltk, Ly6e, Map6d1, Nfxl1, Prkrip1, Il17rb, Nox1,
LOC107987479, Irgm1, Brme1, Ano1, Ptger1, Grina, Vill, Cdh18, Slc22a2, Mlxipl, Lypd5, OR8H3, Alpk2, Cd1d1, Il17f, Klf9, Timm9, Myom2, Slc24a1, Galns, Spag5, SMIM10L2B, Mvk, Gmfg, Gja5,
Dzip1l, Irf5, Cby2, Hs3st2, Rnf183, Rapgef5, Rab36, Taf10, Mettl9, Slc24a3, Or4d11, Ahnak, Sall4, Arhgdig, Musk, Gstm4, Ucma, Mlycd, Pgam2, Kif6, KRTAP4-5, Mfng, Acsl1, Abtb2

Gene list: TBX6
